Set: Meningeal Cells
Species: Homo sapiens
Database: Enrichr library PanglaoDB Augmented 2021
Set type: marker genes of a cell type
Resource: https://panglaodb.se/

Genes (115):
- NNAT (neuronatin)
- OBSL1 (obscurin like cytoskeletal adaptor 1)
- HSPB8 (heat shock protein family B (small) member 8)
- DKK3 (dickkopf Wnt signaling pathway inhibitor 3)
- AMOTL2 (angiomotin like 2)
- PPP1R3C (protein phosphatase 1 regulatory subunit 3C)
- KCNJ8 (potassium inwardly rectifying channel subfamily J member 8)
- GUCY1A2 (guanylate cyclase 1 soluble subunit alpha 2)
- THY1 (Thy-1 cell surface antigen)
- MAP1B (microtubule associated protein 1B)
- IL33 (interleukin 33)
- PHLDB1 (pleckstrin homology like domain family B member 1)
- LIFR (LIF receptor subunit alpha)
- CXCL12 (C-X-C motif chemokine ligand 12)
- ZIC1 (Zic family zinc finger 1)
- SEMA6D (semaphorin 6D)
- IGFBP5 (insulin like growth factor binding protein 5)
- LAMB2 (laminin subunit beta 2)
- ZNF423 (zinc finger protein 423)
- GFRA1 (GDNF family receptor alpha 1)
- PRRX1 (paired related homeobox 1)
- COL4A2 (collagen type IV alpha 2 chain)
- LAMA4 (laminin subunit alpha 4)
- RASL12 (RAS like family 12)
- EFS (embryonal Fyn-associated substrate)
- HTRA1 (HtrA serine peptidase 1)
- FZD4 (frizzled class receptor 4)
- GJA1 (gap junction protein alpha 1)
- SMARCA1 (SNF2 related chromatin remodeling ATPase 1)
- CPE (carboxypeptidase E)
- FAT4 (FAT atypical cadherin 4)
- FIBIN (fin bud initiation factor homolog)
- TIMP3 (TIMP metallopeptidase inhibitor 3)
- PDGFRA (platelet derived growth factor receptor alpha)
- TJP1 (tight junction protein 1)
- SLC47A1 (solute carrier family 47 member 1)
- SVEP1 (sushi, von Willebrand factor type A, EGF and pentraxin domain containing 1)
- FOXC1 (forkhead box C1)
- TCEAL7 (transcription elongation factor A like 7)
- VTN (vitronectin)
- IGF2 (insulin like growth factor 2)
- TSPAN11 (tetraspanin 11)
- PTN (pleiotrophin)
- COL4A1 (collagen type IV alpha 1 chain)
- COL6A1 (collagen type VI alpha 1 chain)
- PDZRN3 (PDZ domain containing ring finger 3)
- FBLN1 (fibulin 1)
- FAM13C (family with sequence similarity 13 member C)
- COL1A2 (collagen type I alpha 2 chain)
- FNDC4 (fibronectin type III domain containing 4)
- BOC (BOC cell adhesion associated, oncogene regulated)
- CRYAB (crystallin alpha B)
- SULF1 (sulfatase 1)
- POSTN (periostin)
- ISLR (immunoglobulin superfamily containing leucine rich repeat)
- DDR2 (discoidin domain receptor tyrosine kinase 2)
- CALD1 (caldesmon 1)
- PTH1R (parathyroid hormone 1 receptor)
- ADGRL2 (adhesion G protein-coupled receptor L2)
- PARD3B (par-3 family cell polarity regulator beta)
- PLPP3 (phospholipid phosphatase 3)
- FSTL1 (follistatin like 1)
- EML1 (EMAP like 1)
- EDNRA (endothelin receptor type A)
- MAGI1 (membrane associated guanylate kinase, WW and PDZ domain containing 1)
- BMP7 (bone morphogenetic protein 7)
- GPRC5B (G protein-coupled receptor class C group 5 member B)
- COL5A2 (collagen type V alpha 2 chain)
- FERMT2 (FERM domain containing kindlin 2)
- ALDH1A2 (aldehyde dehydrogenase 1 family member A2)
- ANGPTL2 (angiopoietin like 2)
- COL14A1 (collagen type XIV alpha 1 chain)
- MFAP4 (microfibril associated protein 4)
- NES (nestin)
- DPYSL3 (dihydropyrimidinase like 3)
- LAMB1 (laminin subunit beta 1)
- FRZB (frizzled related protein)
- SCARA3 (scavenger receptor class A member 3)
- MMP2 (matrix metallopeptidase 2)
- TNS2 (tensin 2)
- SLIT2 (slit guidance ligand 2)
- SLIT3 (slit guidance ligand 3)
- C1QTNF5 (C1q and TNF related 5)
- LUM (lumican)
- RAMP2 (receptor activity modifying protein 2)
- PAMR1 (peptidase domain containing associated with muscle regeneration 1)
- PRKG1 (protein kinase cGMP-dependent 1)
- IGFBP2 (insulin like growth factor binding protein 2)
- PCDH18 (protocadherin 18)
- PTPN21 (protein tyrosine phosphatase non-receptor type 21)
- FOXC2 (forkhead box C2)
- TMEM47 (transmembrane protein 47)
- ANTXR1 (ANTXR cell adhesion molecule 1)
- LMOD1 (leiomodin 1)
- ALX4 (ALX homeobox 4)
- FBXL7 (F-box and leucine rich repeat protein 7)
- LRP4 (LDL receptor related protein 4)
- MPDZ (multiple PDZ domain crumbs cell polarity complex component)
- SFRP1 (secreted frizzled related protein 1)
- COL16A1 (collagen type XVI alpha 1 chain)
- COL3A1 (collagen type III alpha 1 chain)
- DCN (decorin)
- PKDCC (protein kinase domain containing, cytoplasmic)
- ADAMTS9 (ADAM metallopeptidase with thrombospondin type 1 motif 9)
- ZIC3 (Zic family zinc finger 3)
- CACNA2D1 (calcium voltage-gated channel auxiliary subunit alpha2delta 1)
- ID4 (inhibitor of DNA binding 4)
- MXRA5 (matrix remodeling associated 5)
- BGN (biglycan)
- ANK2 (ankyrin 2)
- CDH11 (cadherin 11)
- RUNX1T1 (RUNX1 partner transcriptional co-repressor 1)
- TMEM100 (transmembrane protein 100)
- CHRD (chordin)
- PTGDS (prostaglandin D2 synthase)
